Curated gene-disease associations, DisGeNET
Organism: Homo sapiens

Fibrosis Of Extraocular Muscles, Congenital, 1: KIF21A
Fibrous Dysplasia, Monostotic: GNAS
Fibrous dysplasia of bone with intramuscular myxoma: GNAS
Fibrous skin tumor of tuberous sclerosis: IFNG, TSC1, TSC2
Fibular hypoplasia and complex brachydactyly: GDF5, BMPR1B, DMP1
Filaminopathy, autosomal dominant: FLNC
Filippi syndrome: CKAP2L
Fingerprints, Absence of: SMARCAD1
Finnish congenital nephrotic syndrome: NPHS1
Fish-Eye Disease: LCAT
Flaccid Quadriplegia: PMP22, TBCD
Flatfoot: HOXD10
Flavivirus Infections: IFNA2
Fleck Retina, Familial Benign: PLA2G5
Fleck corneal dystrophy: PIKFYVE
Floating-harbor syndrome: SRCAP
Fluoride Poisoning: CDKN2A
Focal Cortical Dysplasia of Taylor, Type IIa: MTOR, TSC1, TSC2
Focal Cortical Dysplasia of Taylor, Type IIb: MTOR, TSC1, TSC2
Focal Dermal Hypoplasia: PORCN
Focal Segmental Glomerulosclerosis 5: INF2
Focal facial dermal dysplasia: CYP26C1
Focal myoclonic seizures: PIGU
Focal palmoplantar keratoderma with joint keratoses: DSG1
Focal segmental glomerulosclerosis 1: ACTN4
Folate Malabsorption, Hereditary: SLC46A1
Folate malabsorption: SLC46A1
Foley-Denny-Brown Syndrome: TPI1, XK
Folic Acid Deficiency: DHFR
Follicle stimulating hormone deficiency: FSHB
Follicle-stimulating hormone deficiency, isolated: FSHB
Follicular atrophoderma and basal cell epitheliomata: ACTRT1
Follicular cyst: SCARB1
Food Allergy: SLC11A1, NLRP3, IFNL3
Food Poisoning: HP
Foodborne Disease: HP
Foot Deformities: SMARCD1, PIGB
Formication: INS, PMP22
Forney Robinson Pascoe syndrome: MAP3K7
Foster-Kennedy Syndrome: PAX6
